# intracellular receptor signaling pathway

Organism: Canis lupus familiaris
Source: Gene Ontology annotations
Aspect: biological process
Evidence codes: IBA biological aspect of ancestor; IEA electronic annotation; ISS sequence or structural similarity

The series of molecular signals initiated by a ligand binding to a receptor located within a cell.

Genes annotated directly (2):
- AR (androgen receptor): involved in, ISS
- PPARD (peroxisome proliferator activated receptor delta): involved in, IEA; IBA

Genes annotated directly: involved in, IBA (9):
LOC607038, NR1D1, NR1D2, NR1H2, NR1H4, NR1I3, PPARA, PPARG, VDR

Genes annotated directly: involved in, IEA (24):
A0A8I3P1G5, AHR, AHRR, ARNT, ESRRA, HNF4A, HNF4G, NR1H3, NR1I2, NR2C1, NR2C2, NR2E1, NR2E3, NR2F6, NR4A1, NR4A2, NR4A3, NR5A1, NR5A2, NR6A1, RORA, RORB, RORC, STAT3

Further genes annotated to more specific terms (80):
ABHD2 ALOXE3 ALPK1 CALCOCO1 CARD8 CCDC62 CGAS CLPB DAXX DDX17 DDX5 DHX58 ESR1 ESR2 ESRRB ESRRG FAM120B GPER1 HAVCR2 IFIH1 INAVA IPO5 IRAK1 IRF3 LACC1
MAVS MED1 MYD88 NCOA1 NEDD4 NKX3-1 NLRP1 NLRP6 NOD1 NR3C1 NR3C2 OAS1 OAS3 OR51E2 PADI2 PAQR7 PAQR8 PDE3A PDK3 PGR PHB1 PIK3AP1 POU4F2 PPARGC1B PTF1A
PYCARD RARA RARB RARG RIPK2 RNF135 RWDD1 RXRA RXRB RXRG SAFB SCGB2A2 THRA THRB TIFA TLR3 TLR7 TLR8 TLR9 TMF1 TNIP2 TRAF3IP3 TRIM25 TRIP4 UBE3A
UBR5 UNC93B1 WBP2 ZDHHC7 ZMIZ1

Identifier: GO:0030522
Synonyms: intracellular receptor mediated signaling pathway; intracellular receptor-mediated signaling pathway; intracellular receptor-mediated signalling pathway
Parent terms: is a intracellular signal transduction
Child terms with annotated genes: cytoplasmic pattern recognition receptor signaling pathway (34); nuclear receptor-mediated signaling pathway (54)
